Transcription factor: Ctcf (CCCTC-binding factor) (part 1 of 9)
Species: Mus musculus
Database: UniBind robust binding sites
Method: ChIP-seq peaks with a well-placed motif match, within 1000 bases of a transcription start site; from most of the collection's experiments

Genes with a site, most supported first (22862):
Gins4, Pkn3, Nipsnap2, Rapgef1, Wrap53, Trp53, Gtf2h2, Med4, ENSMUSG00000116498, Crem, ENSMUSG00000105819, 4930478P22Rik, Ddx47, Kdelr1, Piezo1, Lingo1, ENSMUSG00000097797, Srcin1, Dhx8, ENSMUSG00000085434, Dusp13b, ENSMUSG00000084940, Ppif, Top1mt, Ark2n,
ENSMUSG00000056682, Gm16538, Rbm17, Exd1, ENSMUSG00000053353, Fitm2, Rplp0, Zfp638, Kcna7, ENSMUSG00000097812, Klhdc8b, Idh1, ENSMUSG00000102234, ENSMUSG00000097729, Psmd6, Gm49032, ENSMUSG00000040840, Parl, Ciao3, Rpl36, Gm6225, Cep120, ENSMUSG00000117888, Ankrd2, Hif1an,
Api5, Ap5s1, Gm37584, Ppm1j, Adprs, Alkbh2, Irak2, Zbtb45, Unc45a, Hsd3b7, Trappc5, Gm45231, 2610005L07Rik, Mrpl34, Dpp8, ENSMUSG00000095738, Nmur1, Srp9, Tsfm, Nabp2, Gm12052, Slc36a1, Gm12273, Trpv2, Dbil5,
Gemin4, Gm11627, Lyzl6, Cog1, Cox14, Gm41414, Socs1, Sh3gl1, Fem1a, Gm50040, Epb41l4aos, Gm23639, Tctn3, Entpd1, Zbtb34, Wdr38, ENSMUSG00000085755, Nsfl1c, Thbs3, Muc1, Snapin, Gbp3, 2410004B18Rik, Nbn, Pafah2,
Rhof, Gm38102, Fis1, Tnnt1, Gm45713, Flt3l, Gys1, Ruvbl2, Prmt3, Prss36, Fcor, Gm39121, Spaca7b, Vps36, Rpl18a, ENSMUSG00000098534, Got2, Nae1, Ca7, Nob1, Exosc6, Gm31408, Fdxacb1, Cfap68, Tpm1,
Trex1, Dhx30, Otos, Dusp23, Akap12, Rars1, Lsm11, Tbc1d9b, ENSMUSG00000049427, Mien1, Abt1, Gm33195, Faf2, Rpp14, Comtd1, A430057M04Rik, Gm23596, Rabggta, ENSMUSG00000057913, R3hcc1, Adck5, Gm36738, Tmem106c, Gm16537, Zfp385a,
Gm15651, Gm17382, Kifc5b, Npc1, Paip2, Gm50163, Diaph1, Pcdh1, Mc5r, Noc3l, Nfkb2, Cdk9, Mir2861, Mir3960, Slc39a13, Tspan18, Ap4e1, Pfdn4, Gm16796, Spart, Gm13273, Rcc1, Vps13d, Tas1r1, Rint1,
Gm43837, Rpl5, Bicdl1, ENSMUSG00000090728, Polr2j, Ahcyl2, Mrps33, Mlf2, Hipk4, 2200002D01Rik, Lgi4, Rps17, Spns1, Upf3a, Zfp469, Mc1r, Cbl, Ift46, Pts, Gm47077, Rab27a, Scap, Tmem14a, Ankrd39, Nifk,
Snrpe, Ppfia4, Ints7, Dtl, Tnfaip3, Madcam1, ENSMUSG00000104429, Gm35722, Mars1, Gli1, Zpbp, Mir6921, Senp3, Tnfsf13os, Tlcd1, Unc119, Cdk5rap3, D030028A08Rik, Sp2, Gaa, Gm45777, Gm15996, Wdr37, Gm48374, Ddx41,
ENSMUSG00000114633, ENSMUSG00000096030, Ndufb10, Esco1, Gm50119, ENSMUSG00000064032, Pepf, Apba1, Gfi1b, Gm37169, Ube2l6, Chp1, Cfap61, Pdrg1, Rpl5-ps2, Gfm1, Tnfaip8l2, ENSMUSG00000088185, Sh3glb1, ENSMUSG00000054351, Trappc3, Necap2, Nol9, Gm43246, Pop5,
Ints1, ENSMUSG00000097559, Gm43154, Zfp398, 4930553P18Rik, Prodh2, ENSMUSG00000110195, Mical2, Scnn1g, Bola2, Slx1b, Pagr1a, Pagr1b, Phrf1, Ccdc110, Ccdc124, Dync1li2, ENSMUSG00000110630, Robo3, Mir100hg, ENSMUSG00000111462, Ephb1, Parp3, Rrp9, Mir8107,
Gm33460, Gm26797, Ddx18, ENSMUSG00000103242, Med23, ENSMUSG00000055704, Irak3, Nle1, B230206L02Rik, Gm22059, Tsen54, Cdc14b, 1810034E14Rik, Xkr6, Mafa, Cpsf1, Slc48a1, Mlst8, Vegfa, Gnpda1, Ap5b1, Arl2, Snhg7os, Dnm1, Mir6999,
Gm13996, Katnbl1, Ppip5k1, ENSMUSG00000098763, H13, Rps3a1, Gm37933, Chd1l, Gm43075, Gm43435, Stxbp3, Rtca, Ccin, Coro2a, Smim12, Tent5b, Mir7020, Fam133b, Gm43017, Abcb8, ENSMUSG00000106282, Atp5me, ENSMUSG00000118523, Suds3, Denr,
Gm15408, Asb4, Rpl34-ps1, Bms1, ENSMUSG00000107839, Gng8, Cblc, Ddias, Prcp, Pdzd9, ENSMUSG00000108935, Edrf1, Gm27255, Agfg1, ENSMUSG00000093782, Ndufs2, Alyref2, ENSMUSG00000094668, Gm16155, B4galnt1, Slc35e4, Rpl26, Mir7653, Lrrc59, Slc35b1,
Gm29477, Mir7235, Caskin2, Socs3, Endov, A930037H05Rik, Rrm2, Gm8971, Rubcnl, ENSMUSG00000100880, Plec, Ndufa6, Cacnb3, Nit2, ENSMUSG00000097876, Rcan1, ENSMUSG00000116964, Decr2, Plin3, Gm52988, Dph7, Cercam, ENSMUSG00000087018, Crls1, Gm14104,
Gm25129, Rbpjl, Ube2q1, 4632404H12Rik, Nt5c1a, Gm9936, Pxn, Gm42885, N4bp2l2, 1700025N23Rik, Copg1, C1rb, Rhno1, Gm44371, Ehd2, Psg16, Gm18943, Mrpl17, Armc5, Zfp696, ENSMUSG00000085573, Chd9, Snx19, ENSMUSG00000111109, Gm20444,
Ube3d, Gm23856, Inka1, Amigo3, Gm47128, Bclaf3, Utp25, Smim44, ENSMUSG00000098057, ENSMUSG00000084170, Rasd1, Esr2, ENSMUSG00000113249, Gm28557, Snx18, ENSMUSG00000115523, Cdh24, Gm17606, Gm49130, Mipep, Mipepos, Gm33299, Hdac10, Gm49499, Npff,
Abcc5, T2, Bicdl2, Gm16172, Ccny, Rnf14, Rbm4b, Tm7sf2, Nrxn2, Gm14965, Cnnm2, ENSMUSG00000053117, Elf5, Rae1, ENSMUSG00000106437, Plch2, Khk, Mrm2, Nudt1, Fmc1, Gm7457, Megf8, Psmc4, Plekhg2, Capns1,
Gm26810, Kmt2b, Mir3569, Ccdc83, Vps35l, Tspan32os, Dhcr7, Mir1668, ENSMUSG00000093005, Polr2c, ENSMUSG00000087047, Gm47175, ENSMUSG00000088955, Uqcrc1, Tmcc2, A830008E24Rik, ENSMUSG00000093573, Amh, Vdac1, Rad51d, Chct1, Rpl38, Myo15b, ENSMUSG00000113093, Lsmem1,
Secisbp2, Polr3a, Irf9, Scara5, ENSMUSG00000115637, Gm34643, Mir6391, 4933427E11Rik, Jrk, Kifc2, Gm24204, Dlk2, Astl, Entpd6, Stk4, Ndufc1, Gm25637, Mtf1, Aurkaip1, Myo1h, Nat8f4, Pou2f2, Eid2b, Mrps12, 4833412C05Rik,
Ndufs6b, Plpp5, Nckipsd, Nme6, ENSMUSG00000070282, Elf4, Ptprv, Hmg20b, Gm19989, Baz2a, Gm12034, Lyrm9, Med13, Gm47556, Itpk1, Gm29458, Pdlim7, Tinf2, Gm49067, Wdr70, Apol8, Sco2, Ppm1f, Gm50118, ENSMUSG00000117710,
Klc2, Gm50337, Smc3, Prpf18, Itga8, Rbm45, Dtd1, Bpifb4, Zbp1, Uckl1, Galt, Mycl, Cep85, Plekhg5, Hes2, ENSMUSG00000081544, ENSMUSG00000107307, Utp3, 1700069L16Rik, Asl, Spacdr, Arl8b, ENSMUSG00000108592, Sars2, Gm44815,
Slco2b1, Pstk, Cep164, Csk, Stag1, Nemp2, Mettl21a, Gm28982, Tns1, Rufy4, Gm47710, Nus1, Wdr18, Fbxo7, ENSMUSG00000097692, Limk2, ENSMUSG00000086677, Rtn4rl1, Mrpl38, Gm24334, Sirt5, Pcp4, Egr1, 2010003K11Rik, Mrpl11,
Sec31b, Kazald1, Gm50402, Inpp5e, Gdf5, Ctso, Dennd4b, Cryz, Tyw3, Pnisr, Crocc, Pgam5, Aicda, Gm16184, Fbl, ENSMUSG00000109015, Ppp2r2d, Mapk1ip1, B3gnt9, Adat1, Gse1, ENSMUSG00000097701, Usp2, 4930524O08Rik, Xirp1,
Gm33533, ENSMUSG00000101395, Gm28294, A630001G21Rik, Cacybp, 4933417C20Rik, 4930503O07Rik, Tpgs1, Lrrc75a, Mmgt2, Gm11656, Otop2, Ush1g, Kcnk13, H4c11, ENSMUSG00000113790, Clu, Sack1h, Catsperq, ENSMUSG00000087168, Gm49797, Ndufv2, ENSMUSG00000117536, Tcerg1, Dtwd2,
Gm16283, Sf3b2, Gm50203, Dtx4, Cstdc2, Rbis, Trim46, Krtcap2, Ndufaf4, ENSMUSG00000096280, Ttc34, Nop14, Grk4, Alkbh4, Zfp786, Tigd2, Crbn, 1700063H04Rik, C1ra, Pak4, 1600014C10Rik, Gm44645, Chrdl2, Polr3e, Cul5,
ENSMUSG00000111232, Stum, Cdh23, Erbb3, Atp6v1d, Eif2s1, Pdlim2, Ankrd46, Gm26329, Tmem191, ENSMUSG00000023795, Mir3086, Grk5, Ptpa, Pip5kl1, ENSMUSG00000075405, Nop10, Mrgbp, ENSMUSG00000048106, Miso1, Gabpb2, Gm16740, Gm25009, Bdh2, Gm15540,
Dynlt5, ENSMUSG00000095676, Pmpcb, D5Ertd615e, ENSMUSG00000106863, Stmp1, Gm16557, Necap1, Lpcat3, Gm23099, ENSMUSG00000108332, Wwox, Mir7237, Icam4, Upk2, ENSMUSG00000111827, Sema4c, Elf3, Pigc, Gm38304, Gm16565, Selenom, Rsad1, Ttll6, Smim5,
Ccdc177, Zc3h14, Gm47650, AW495222, Cnih1, Gm48933, Dock5, Dip2b, 1110013H19Rik, Tmem44, Sec22a, 9530082P21Rik, Snord60, Gm50292, Ndufv1, Rasgrp2, Npdc1, D330050G23Rik, Trim69, Src, Rpp25l, Sf3a3, Gm44574, 4930573C15Rik, Spr-ps1,
Parp11, Nectin2, Clpb, Or51d1, Eif3f, Dctpp1, Ctxn1, BB014433, Gm32568, Ndufb7, Gm45290, Dpep2, Gm36986, Mrps14, Mgst3, Gm15663, Hbq1b, Carinh, Col1a1, ENSMUSG00000095214, Wdr41, Crb1-ps, Fbxo34, Spag1, Slc33a2,
Dnajc22, AU021063, Pigz, Gm49653, Elob, Abca17, Abca3, Slc25a45, 4930447M23Rik, Aqr, Gm22245, ENSMUSG00000084935, Nudt17, Ddx20, Ahcyl1, ENSMUSG00000087911, Gm43852, Nyap1, Gm52977, Fam3c, Tcaf2, Ccdc126, Dctn1, Gm43928, Gm44148,
Clcn4, Mir5620, Ppp1r13l, Saal1, ENSMUSG00000118643, Hook2, ENSMUSG00000111504, Tmprss5, Gm16124, Man2c1, Man2c1os, Osbpl10, ENSMUSG00000080848, Tram1, Tsga10, Gm17767, Catip, Klhdc9, Rab32, Prss57, 4930597A21Rik, Rffl, ENSMUSG00000087259, Nt5c, Rab10os,
Edn1, Mrps16, Fam227a, ENSMUSG00000005983, Ift38, ENSMUSG00000103481, 4930541O19Rik, Gm50312, Tfeb, Ankrd13d, Gm50198, Mir6993, AA387883, Glt6d2, ENSMUSG00000052371, Thbs1, Gm13986, 1700007F19Rik, ENSMUSG00000104586, Nes, Mob3b, Rraga, Oma1, Ago1, Dnajc11,
Steap1, Msantd1, Lrrc66, ENSMUSG00000085433, Gm43397, Gm17482, Pex5, 4933406J09Rik, Cfap46, ENSMUSG00000110514, Ap1m1, Slc25a38, Gm28382, Lgr6, Csrp1, Aire, Rab3ip, ENSMUSG00000112627, Aipl1, Gosr1, Mettl2, Hs1bp3, Cimip5, Polr1f, ENSMUSG00000065158,
ENSMUSG00000084734, Cdc20b, Mir449c, Gm37947, Apobec3, Gm49442, Gm15868, Gm49731, ENSMUSG00000117009, Trip10, Gm49973, Catsperz, Swi5, Gorasp2, Gm26558, ENSMUSG00000085222, Ripor3, Gm14236, Mir124a-3, ENSMUSG00000098051, ENSMUSG00000106584, ENSMUSG00000104333, Tdrd7, Lhfpl7, C330018A13Rik,
Zfp113, ENSMUSG00000098900, ENSMUSG00000110105, Fimp1, Syt8, Homer3, Ankle1, Tirap, Kctd18, Ctdsp1, Gm37779, Gm38293, Pex7, Rilp, Serpinb1a, Gm47711, Gm26225, Letmd1, ENSMUSG00000097827, Gm49727, Gm23270, Abca2, Sys1, ENSMUSG00000083661, Pear1,
Rwdd3, C230031I18Rik, Zfp593, Otud3, Pex10, Cep135, Cfap299, Trrap, Saa3, Lmo1, Trpm5, Ocel1, Nlrx1, ENSMUSG00000086399, Rnasel, C230024C17Rik, Traf5, Gm26879, Mthfd1l, Bltp2, Gh, Rgs9, H3f3b, Lrrn3, ENSMUSG00000100760,
Rxfp3, Marf1, Mir484, Meltf, Tnk2, Igsf11, ENSMUSG00000092368, Gpr108, Dennd10, Tmem141, Vps18, Gm14302, Gm20458, Adrm1, Gm25919, 4930402C01Rik, Glipr2, Gm13059, Rfc2, B3glct, Gm44202, Prx, ENSMUSG00000087371, Zfp74, Gm44752,
Gm15635, Pomk, Gm45258, ENSMUSG00000097604, Rev1, ENSMUSG00000103531, Gm28387, Plekha6, ENSMUSG00000091993, ENSMUSG00000019865, Vta1, Echdc1, ENSMUSG00000110830, Trappc3l, Edar, Gm16104, Gm16271, Timeless, Mtfp1, Gjc2, Tmem11, D11Bhm181e, Gm20659, Tshr, Itih1,
Zfp54, Atp6v0e, Ggnbp1, Bak1, Wiz, Ccbe1, Gm15958, Lpin3, Gm16751, Rusc1, Gstm1, Trabd2b, Ciroz, Abhd11os, Wnt7a, ENSMUSG00000108804, Upk1a, Gm30684, Gm44738, Gm45236, Slc25a22, Cd276, Atp7a, Slc30a1, 1700034H15Rik,
Ak9, Sgpl1, Gm11998, Kdm6bos, ENSMUSG00000055072, Lrrc3c, ENSMUSG00000086078, H4c3, ENSMUSG00000087276, Homez, Ltbp1, Ciz1, Scn1a, ENSMUSG00000085386, Lpcat4, Coxfa4l3, Zfp663, ENSMUSG00000098108, Pigo, ENSMUSG00000082592, Arhgef16, ENSMUSG00000107272, Pds5b, Bbc3, Dhx32,
Scgb1c1, C330022C24Rik, Mtnr1a, ENSMUSG00000110661, Islr2, Slc26a6, Xylb, Stag2, Gm37564, Slc9a4, 9330175M20Rik, Palm, Gm36283, Rai1, Coil, Psmc3ip, ENSMUSG00000065944, Grn, Kif26a, Gm47474, Gm17349, ENSMUSG00000115938, Klhl24, Rcor2, Scn3a,
ENSMUSG00000106096, Snhg26, Tchp, Gm22881, Ppp1r14a, Carmil2, Rp31-ps19, Gm35801, ENSMUSG00000094131, Gnptab, Rab37, ENSMUSG00000113830, Gm8396, Gm15913, Paxbp1, 4931406G06Rik, Frs3, Gm21981, ENSMUSG00000117053, Epc1, Myrf, Cutc, Cox15, ENSMUSG00000110210, Mir7001,
ENSMUSG00000080415, Gask1b, 6330410L21Rik, Tomm5, Ints15, Gm42501, Ltbp4, ENSMUSG00000108697, Adprhl1, Vps4a, Gm16208, Pcnx2, Gm48710, Dop1a, Kifap3, Gm18036, 4930463O16Rik, Gm11042, ENSMUSG00000113031, Trio, Cpne8, Cldn1, Mir1893, Gm28529, Gm50321,
Mafb, ENSMUSG00000087648, Gm43522, Ptpru, Ythdf2, Cdk14, ENSMUSG00000089062, Tcf7l1, 2310001H17Rik, Gm47861, Usf2, Gm17077, Atxn1l, Map2k1, ENSMUSG00000089450, Aox3, Mir1928, Tafa2, Hbq1a, ENSMUSG00000045877, Col23a1, LOC115487808, 1700022H16Rik, 1700030A11Rik, Svil,
Dgkz, Foxs1, Gm14235, Lrrc71, Prdx1, Gm28865, ENSMUSG00000086847, ENSMUSG00000056771, Plekha5, Gm29439, Gm44646, Mir7055, Myo7a, Rhog, Sik3, Gm38375, 4930545L08Rik, Dbnl, Hrob, Gm32834, ENSMUSG00000090004, ENSMUSG00000115100, Dmtn, Gm49240, Polr2h,
Parp9, Dtx3l, Gm21926, Gm24451, Snord110, Apmap, Dlgap4, Snai1, Zzz3, ENSMUSG00000086890, Capzb, Enoph1, Hnrnpdl, Gm26953, Slc12a9, ENSMUSG00000097321, Gm44401, Gypa, Dsel, Gas2l1, Zswim7, Ttc19, ENSMUSG00000078706, Cenpx, Gm47348,
4833439L19Rik, Iqgap2, Ago2, Syngr1, Drc2, Fmnl3, Pcbp2, Gm49704, Zfp51, Gm49691, Gm50244, Gm50308, Gm32081, Dnmbp, Ttn, Bpi, Ccna2, Gm26671, Gm23484, ENSMUSG00000104684, Vps37d, Frg1, Yjefn3, Gm47204, Cgnl1,
Gm17157, Gm47111, ENSMUSG00000101702, Uchl5, Ro60, Gm29170, A330023F24Rik, Gm16897, ENSMUSG00000110967, Gm48001, Tedc1, Nol7, Erap1, ENSMUSG00000115441, Prickle1, ENSMUSG00000102196, Dnlz, ENSMUSG00000086779, Scn2a, Zfp341, ENSMUSG00000097602, Gm25214, Ntrk1, Col27a1, Fbxo42,
Srd5a3, Gm15409, Spmip4, Synm, Chmp1a, Spata33, Pcsk7, Rnf214, Slc25a5, Myl6, Kidins220, ENSMUSG00000113774, ENSMUSG00000093684, Gm41336, Ube2i, Rpp30, Fam98b, Gm14010, Itga10, Cfap276, Elapor1, 5830405F06Rik, Ppp5c, Slc6a21, Gm45102,
Tgfb1i1, 6820431F20Rik, Zbtb33, P4ha1, ENSMUSG00000048185, Ccdc59, Mettl25, Gm16741, 4930432J09Rik, Smpd4, Gm50199, ENSMUSG00000117739, D030056L22Rik, Gad1, Adra2b, Ocstamp, Mnd1, Adar, 0610043K17Rik, Foxd2, Foxd2os, Actb, ENSMUSG00000105714, ENSMUSG00000097834, ENSMUSG00000109383,
Rex1bd, Gm24793, Atp2c1, Gm52983, Glipr1l3, Mdm2, Hsd17b6, Tmem220, Sirt7, Mir6936, Mis18bp1, Fcho2, Gm49256, Cideb, Gm15945, Fbxl6, Slc52a2, Rpl7l1, Nrtn, Cyp1b1, Plcb3, Zfta, Dagla, Hoga1, Gm37784,
Gm43848, Ppa2, Gm43254, Faap20, 1700012C14Rik, Hoxa10, Avl9, Spr, Gm44589, Cebpa, Gm45091, Grik4, Rps4x, Rgsl1, Gm40614, Crybg1, Cdk17, ENSMUSG00000085798, Fam171a2, Gm11100, ENSMUSG00000104183, Gm23946, Gm31328, ENSMUSG00000095437, Grk2,
Egfl7, Gm20532, Atp9a, Ppdpf, Pex1, Rbm48, Chek2, Hscb, Gm43068, Morn3, Rerg, ENSMUSG00000109171, Lamb3, Fgd6, Vezt, Gm49628, Pfn4, Fam228b, ENSMUSG00000111885, ENSMUSG00000098618, ENSMUSG00000089854, Naprt, Arhgap39, Slc37a1, Tjp2,
A230108P19Rik, Sptan1, Ttc21b, Npr1, Gm42663, Meaf6, Gm12932, Tgfb1, Gm38584, Btbd16, ENSMUSG00000050189, Cars2, ENSMUSG00000110631, Pou2f3, Nectin1, Akap17b, B3gat2, Ramp1, 4930471G24Rik, Mir6944, 1700047G03Rik, Smarcd1, Megf10, Ablim3, Sufu,
ENSMUSG00000094405, Gm52956, ENSMUSG00000092909, P3h3, Gm44069, Rtn2, Fuz, Csnk2a2, ENSMUSG00000059658, Mroh3, Mir6919, Specc1, Mir6923, Gm25148, Gm18276, Phax, Aldh7a1, Gm50173, Mxi1, S100a6, ENSMUSG00000087307, Cyren, Ttc9b, Gm44916, Gm15816,
ENSMUSG00000066771, C2cd4b, Fam90a1b, Apoo, Fxr2, Psmd11, Drd1, Nr2f1os, Gm23502, Gm49087, Csmd3, Dnajc5b, Msh4, Idua, Cux2, Radil, Zyx, Add2, Gm44247, Kctd15, Gm44777, Dalrd3, Xrcc5, Npl, Taf15,
Snhg16, Faap100, Plp2rt, Zc3h7a, Dpysl3, Tesmin, 9830166K06Rik, Gm13746, Gm13905, ENSMUSG00000081967, ENSMUSG00000088597, Cfap251, ENSMUSG00000102373, Arhgef17, Aadat, ENSMUSG00000111631, Nphp3, Gm33054, Suox, Patz1, Nt5m, C87198, Rps29, ENSMUSG00000099021, ENSMUSG00000105788,
ENSMUSG00000106279, Cep170b, Gm48548, Gm36529, Tonsl, Hoxc5, Gm49923, Fpgs, Rspo4os, Tmem82, Rnf207, Pop7, 9130604C24Rik, Gm26738, Mir141, Gm29008, Mcf2l, ENSMUSG00000109953, Brd7, Rbm3-ps, Gm37849, 1700028I16Rik, Hexim1, Rnf144a, Mir6538,
Fam151b, Trmu, Gm49548, Gm41790, Fkbp2, Adra2a, Ext2, Tyro3, Tmem87b, Rrbp1, Epb41l4b, Acot11, Slc5a6, Atraid, Tamm41, ENSMUSG00000110301, Cwf19l2, ENSMUSG00000096712, Mgat5b, Gm3086, Ltbp2, Mir17hg, Ephb3, Scaf8, 1700010I14Rik,
Rhoq, ENSMUSG00000088598, Gm16298, Fhip2a, B230217O12Rik, Tmem62, ENSMUSG00000088354, Gm45056, ENSMUSG00000064791, Als2, Tpd52l1, Ddo, Mcm9, Btnl10, Gm2762, Haus4, Aaas, Gm36246, Prss32, ENSMUSG00000117361, Gm37126, ENSMUSG00000081219, Trib3, Tgm2, Gm23592,
Mir7011, ENSMUSG00000086159, Epha1, Gm32850, ENSMUSG00000083922, ENSMUSG00000110524, Pxylp1, Cspp1, Cryba2, Ascl5, L3mbtl3, Arhgap22, Gm20667, Chadl, Myh11, Zfp948, Ptpn2, Cst6, Gm26478, ENSMUSG00000106268, Tesk1, Trbv12-1, Lsr, Fam187b, A730056A06Rik,
Zdhhc1, Acaa1b, Gm28151, Phlpp1, Gm20753, Pou2f1, Gm26665, Mipol1, Kctd6, Gm18578, Tfap4, Tekt5, Gramd1c, Prss41, Rmc1, Tor2a, Gm13652, ENSMUSG00000100303, ENSMUSG00000086052, Bach2os, Man2b2, Prdm8, Rnps1-ps, Suclg1, ENSMUSG00000107728,
9530052E02Rik, Tbc1d21, 1700072B07Rik, Irak1, Mir718, Mir5132, Ing5, Gm36961, Reps1, ENSMUSG00000086439, Ccdc71l, Pinx1, Pmm1, Siral2, Gm50433, Uck1, Gm16000, Foxo6, Gm53001, Trp73os, Prkag2os1, Gigyf1, Ndufa3, Wdr87, Mcph1,
Gm21769, Nek3, Itga9, Tmem158, Gm15841, Plxna2, Gm26581, ENSMUSG00000055958, ENSMUSG00000088519, Slfn5os, Rdh14, Cdk20, ENSMUSG00000113696, ENSMUSG00000114326, Htr1a, Gm48603, Gm53023, Sema6b, Tmem232, ENSMUSG00000024869, Gm16312, Nudt8, 4833408A19Rik, St6galnac6, Rprm,
Prnd, Adnp, Tmem248, Gm6598, Oscar, Prmt9, Ccdc102a, Sesn3, Snhg15, Hic1, Pcbd2, 1700066J03Rik, Gm25093, 6530411M01Rik, Ccnc, Cped1, 1700049E22Rik, Gm44980, Gm1720, Myo18a, Gm26439, ENSMUSG00000089901, ENSMUSG00000096434, Hlcs, Rrh,
ENSMUSG00000099244, Ttyh1, Dhx34, Fbxo46, Slco3a1, Mesp1, Hmg20a, Peak1, Insyn2b, Gm24998, Mir148b, Ermp1, Fam171a1, Ube2e3, Ror1, Gm44002, Kcnj11, Zfp90, Atmin, Gm17853, Poc1a, Abhd14b, Abhd14a, ENSMUSG00000087983, ENSMUSG00000081828,
Gm49326, Cenps, Gm13065, Sorcs2, Gm42569, 2900026A02Rik, Irag1, ENSMUSG00000060380, Ppox, Fh1, Smyd3, ENSMUSG00000045391, Tmem259, Adamtsl5, Pik3r5, Slfn3, Hoxb5, Rnd2, Bptf, Slitrk5, ENSMUSG00000068964, Scaf11, Gm49893, 4930405A21Rik, Espn,
ENSMUSG00000084544, Apbb2, Lmtk2, Isoc2b, Usp9x, Cnnm3, Cdc73, Tnr, ENSMUSG00000112224, ENSMUSG00000095615, ENSMUSG00000053613, ENSMUSG00000088219, Twsg1, Ehd1, Gm14963, Gm50323, Gm24223, Cdkn2b, Nipal3, Mtus2, Gm15721, Mir7059, Itgal, Rnf150, Nck1,
Rpgr, Gm47101, Cnmd, Dhx57, ENSMUSG00000081416, Gm43398, Rpl32, Snora7a, Ninj2, 1700020M21Rik, Gm14807, Rps19-ps10, Tbata, Apc2, Gm47200, Arhgap27, Trim65, ENSMUSG00000114937, Psmc6, Ccdc116, Ydjc, Hps1, Cdk6, Ptms, ENSMUSG00000055818,
Ramac, Gm45887, Nrn1l, Necab2, Dixdc1, Spock1, Atf7, Lrrc73, Mllt1, Add3, Chrm4, Cebpb, Tiparp, 4931440P22Rik, Asic5, Rab13, ENSMUSG00000106640, ENSMUSG00000105698, Gm42619, Rfc5, ENSMUSG00000086075, Sap25, ENSMUSG00000072950, Gm45069, ENSMUSG00000080942,
Cnppd1, Retreg2, Vsir, Bsg, Bmp1, Sh3pxd2a, ENSMUSG00000088340, Rasgrp1, Rbm46, Psip1, Smap2, Gm43811, Gm44983, Rps19, Cemip, Gm24580, Cks1brt, Dapk2, 4930447F24Rik, Kcnh1, Fam241b, Rexo1, Hcrt, Nol11, Gm11691,
ENSMUSG00000092219, Ralgapb, Mir1897, Garem2, 3110082J24Rik, Parm1, Ephb6, Proser3, Gm45497, Bend3, Col6a2, Or10i1-ps1, Foxa1, Zfp983, ENSMUSG00000117070, Gpr160, ENSMUSG00000056023, ENSMUSG00000085027, Gm42725, ENSMUSG00000109049, Stim1, Cbfa2t3, Gm15008, Vcf2, Il12b,
Ccdc122, Lacc1, Alcam, Zfp52, Pprc1, Gm43241, Ggct, Cfap100, Gm44206, Gm44448, Kifc3, Gm48604, Gm45897, Slc6a8, Asf1a, Adora2a, ENSMUSG00000112082, Gm34983, Wif1, Gm25494, Frmd6, ENSMUSG00000113900, Carmil1, Deptor, Gm9920,
Gm16580, Slc22a7, 4930481A15Rik, ENSMUSG00000088210, Casp2, Gm31224, ENSMUSG00000098271, Apex2, Erfe, Platr1, Gm25498, Camk1d, Lrrc7, Atp8b5, Pih1d1, Aldh16a1, Oat, ENSMUSG00000083588, Zfp868, Carm1, Ackr3, Igsf9, Rab1a, Fam161a, Kctd11,
Rimbp3, ENSMUSG00000116643, Wfikkn1, Kmt5b, Sdhaf2, Cpsf7, Defb36, Phactr3, Ca13, Hapln2, Cplane2, Antxr1, ENSMUSG00000031510, ENSMUSG00000097174, Kirrel3, Mid1, G530011O06Rik, Bivm, Dusp28, Thap2, Zfc3h1, Acss2, Smim1, D5Ertd605e, ENSMUSG00000110243,
ENSMUSG00000069196, Man2a2, ENSMUSG00000097974, Mmaa, Plekhg4, Marveld3, Fbxl22, Arhgap9, Gm22778, ENSMUSG00000116728, ENSMUSG00000117622, ENSMUSG00000082283, Zfp639, ENSMUSG00000102880, ENSMUSG00000045238, Lrwd1, Rsph6a, ENSMUSG00000046958, Zfp619, Csgalnact1, Gm37234, Gm7780, Rdh10, Mir6897, Gm32569,
Syt12, ENSMUSG00000080752, Tfap2c, Atp1a1, Sec24b, Gm27046, Gm42673, Lrcol1, Zfp566, Peg12, Gm15154, Trgv7, Gm47665, Plcl2, Mbd1, Mus81, Ttpal, Gm12602, Trim34a, Slco5a1, Sft2d1rt, Mir6939, Tox4, Rab2b, Gm18685,
C1ql4, Cebpd, Sema5b, Rcan2, Gm43855, ENSMUSG00000108096, Gm35021, ENSMUSG00000103964, ENSMUSG00000112208, Gm20405, ENSMUSG00000080529, ENSMUSG00000117790, ENSMUSG00000085439, Bdnf, Usp50, Rhoc, C1qa, Prkab1, Gm44085, Mir762, Bcl7c, Gm15852, Ect2l, Gm33308, Trav17,
1700017G19Rik, Gm22055, Gm12411, ENSMUSG00000096713, Atp2c2, Gm45833, Hebp2, Srgap1, Rnf215, Scpep1, Zmym2, Lrrc24, H2-DMa, Gnmt, Exosc8, Alg5, ENSMUSG00000086769, C1galt1, Cracr2a, Rasl2-9, Usp47, ENSMUSG00000065870, Snord3a, Gpr135, Gm18760,
Smim45, ENSMUSG00000081244, Gm25899, Gm13031, Gm42815, Spty2d1, Gm32031, Cmtm3, Elp6, Morf4l2, Map3k15, Tpr, Odr4, Bcl6b, ENSMUSG00000108634, Nme1, Nme1-nme2, Gm48847, Rnf139, Gm49356, Apol7a, Emilin2, Alpl, Gm7932, Krtap5-26,
Gm37374, Rrs1, Cxcr4, Fbxo30, ENSMUSG00000097007, Il20ra, Gm18777, ENSMUSG00000112649, Gm4806, Gm48706, Gm4240, ENSMUSG00000081618, Cpne4, Usp27x, Gm14379, BC065397, C1qbp, Mir1892, Pbrm1, Extl3, Gm24128, Get1, Rab12, Prlhr, Zfp954,
Hs3st2, Nppc, Amdhd1, Ccdc38, Gm11724, ENSMUSG00000094533, Grin2a, Dgcr6, Ets2, Atp6v1g2, Nfkbil1, Pitpnm1, Gda, Mettl5, ENSMUSG00000085735, Nckap1, Defb21, Cdc26, Tex48, Stk40, Spocd1, Rnf216, Pgbd5, 9430060I03Rik, Gm12320,
Cdc42ep4, Rab24, Il3ra, ENSMUSG00000098281, Rpl19-ps6, Peg13, ENSMUSG00000002250, Kifc1, Gm20496, Ypel5, Itga4, ENSMUSG00000064949, ENSMUSG00000080615, Gm42983, Chl1, Rbm15b, Yipf6, Nhlrc1, Tap2, ENSMUSG00000069554, Gm24016, Gm15906, Gm15701, Mir7035, Gm15356,
Cyp1a1, Ptp4a1, 4930521E06Rik, Ipo9, ENSMUSG00000082032, Sox15, Haspin, Cdk3, Ess2, Ajm1, Trp53rkb, Ca2, Kif1b, Eif2ak1, Setmar, Tbcb, Polr2i, Neto2, Mir8109, Adcy7, Fmod, Sdf2l1, 4930445N18Rik, Btbd18, Mc3r,
Rpl21-ps11, Snora16a, ENSMUSG00000105911, Snora44, Slain2, ENSMUSG00000052154, Hoxa5, C1rl, Meis3, Mylpf, Tbc1d10b, Cd151, Spc24, Septin7, Tsc22d3, ENSMUSG00000054006, ENSMUSG00000099208, Mtres1, Tysnd1, Slc2a4, Wnt1, ENSMUSG00000116929, Pomt1, Prss48, Wnt5b,
Dll3, Abca14, Cep162, Pym1, Snora9, Nxph3, Gm47705, Hcn1, ENSMUSG00000115354, Gclm, Sfn, Igfbp7, Fam47e, Mrgpre, Gm48743, Sumo3, Gm49325, Med11, Gm12315, Sncb, Dab2, Olfml3, ENSMUSG00000093302, Gm45546, Grpr,
Rabif, Gm19412, Gm25744, Gm50432, Chrna1os, ENSMUSG00000075036, Mapkapk5, 2210417A02Rik, Pknox2, Phldb1, Abhd5, Gprasp1, Gm47793, Alox12e, Grin2c, Gm25631, ENSMUSG00000106626, Sik1, 1110038B12Rik, Gm52987, Pcdhb17, Cyp2j15-ps, Hcrtr1, Rps6ka1, ENSMUSG00000106768,
Zcwpw1, Trbv10, Gm21781, Pak1ip1, A730081D07Rik, Cast, Gm5094, ENSMUSG00000117718, Gm10964, Creg2, ENSMUSG00000097083, BC004004, Pim1, Cdkl4, ENSMUSG00000094153, Msrb2, ENSMUSG00000102834, Gm57839, Elavl4, Tmem51, Tmem51os1, Gm15494, Sertad1, AW146154, Usb1,
Zfp319, Gm47875, ENSMUSG00000111532, Rtl9, Lamc1, Ascl4, Hspb9, Smim13, Grm4, ENSMUSG00000088406, Gm14207, Gm37640, Gm11268, ENSMUSG00000106843, Tfdp2, Ptpn7, Smim29, ENSMUSG00000116884, Tpgs2, AW554918, Efcab14, Samd9l, Swap70, Calb2, Tor1aip2,
Glipr1l1, Gm11532, ENSMUSG00000084942, Olfm1, Gm24150, 2610028E06Rik, Gm42536, 1700016P04Rik, Pcgf1, ENSMUSG00000065893, Pdgfrl, Mast1, Pir, Gm7094, ENSMUSG00000099343, 2310033P09Rik, ENSMUSG00000072898, ENSMUSG00000118499, Gm48441, Ubr5, Gm49312, Rpl31-ps4, Dusp1, Mir187, Psmg2,
Chrm5, Gm5103, ENSMUSG00000078531, Mterf1a, Mrpl33, Cct7, Pradc1, Or52i2, Atp2b4, Plekhg1, Gm38289, Ankrd52, ENSMUSG00000088393, Esyt1, Gm29585, Snx11, Atxn3, Ecd, Fam149b, Ngdn, Tsc22d1, Septin5, Gm49601, Mir6973a, Pdgfra,
Gm6366, Psmg3, Znrf1, Ints14, Gm17849, Cbx2, Tmem229b, Tgfb3, Gm48008, Btbd6, Arhgef28, ENSMUSG00000097233, Gm36988, Marcksl1, Nkpd1, Gm44659, ENSMUSG00000091478, Dtnbp1, Gm42601, Gm42550, Gm43934, Tmem208, Fbxl9, Slc39a3, Wipf2,
ENSMUSG00000096107, Mxd3, ENSMUSG00000115774, Sybu, Yars2, Gcsam, ENSMUSG00000092383, Gm41724, Ppp2r5b, ENSMUSG00000085716, Setd7, Atp5pb, ENSMUSG00000088842, Psma1, Rpl10-ps2, ENSMUSG00000111856, Cilk1, Rasgef1c, ENSMUSG00000065806, Gm12712, Zbed3, Ajuba, Neu1, Acvr1c, ENSMUSG00000086181,
H4c14, Gm38227, Gm25938, Gm17216, ENSMUSG00000098425, Mapt, Slc25a1, ENSMUSG00000049124, ENSMUSG00000095205, Bod1l, Cux1, Smco4, Crhr1, Myl12b, Slc14a1, Sh3d19, 4933404K13Rik, Adra1b, Tmem101, Dnm1l, Tcp11, Cbln2, Nceh1, Cntfr, Gm23405,
Gm43459, Rufy3, Gm44270, Gm10610, Btg1, Spns2, ENSMUSG00000081249, Trav3-3, ENSMUSG00000116777, ENSMUSG00000097031, ENSMUSG00000081053, Bspry, Camta1, Zfp637, Grcc10, Rnu7, Pdcd2l, Gm45286, Xist, Cab39, Nhsl1, Gm16229, Mir759, Cxxc1, Eml3,
Rom1, Pik3ap1, Gnas, Gimap5, Alms1, Gm8501, Haus7, Cd55, ENSMUSG00000085526, Avpr1b, Gm12247, Mif4gd, Ntrk2, Gm49791, Prpf40b, Gm38225, Pcdha4b, Pcdha4, Rin1, Zc3h15, Zfp704, Gbp2, Rusc2, Slc2a1, 1700003M07Rik,
H6pd, Gm15606, Sorl1, Actr1b, Hmcn1, ENSMUSG00000112971, Gm9748, Tmem134, Aip, Olfml2a, Gm20754, Pla2g1b, Mettl27, ENSMUSG00000080473, Timcc, Gm8209, ENSMUSG00000110438, Prkaca, Scaper, ENSMUSG00000109032, Ftx, Boll, Mir7215, Gnaz, Icosl,
Gm11198, Gm47684, Gm47346, Spin1, Gm24751, ENSMUSG00000116822, Hars1, Hars2, Slc24a3, Dcaf10, Tada2b, Cfap184, Clcn3, ENSMUSG00000045746, Tle3, Calhm5, Plxnc1, Gpx8, Hoxc10, Or9i14, ENSMUSG00000102191, Dipk1a, Pgap2, Fgf15, Gm26104,
Zfp677, Hbegf, Gm13807, Pink1, Stk32b, Bola3, Brk1, Zpr1, Gm50454, Gm48445, Gm48455, Elovl2, Gm26012, ENSMUSG00000095278, Snhg17, Coa7, Trbv12-2, Rgs20, Asap2, Nqo2, ENSMUSG00000089940, ENSMUSG00000105708, A230077H06Rik, Zbtb39, Gm19176,
Fntb, Vti1b, Serpinb6b, Cdyl, Fam81b, Atg101, Xxylt1, Phldb2, AA388235, Mocs1, Lama1, Ddb2, Tmem270, Aup1, Htra2, Dstyk, Map3k5, Sgsm2, Dgat1, Gm49756, Gm49757, Pcdhac1, Jade1, Coq2, ENSMUSG00000108737
